SEMAPIMOD
Homo sapiens, DGIdb

Targets (6):
- HSP90B1 (heat shock protein 90 beta family member 1): inhibitor; GuideToPharmacology
- MAPK13 (mitogen-activated protein kinase 13): TdgClinicalTrial
- MAPK11 (mitogen-activated protein kinase 11): TdgClinicalTrial
- MAPK12 (mitogen-activated protein kinase 12): TdgClinicalTrial
- RAF1 (Raf-1 proto-oncogene, serine/threonine kinase): TTD
- MAPK14 (mitogen-activated protein kinase 14): inhibitor; ChEMBL, TdgClinicalTrial
